# Flurbiprofen

Organism: Homo sapiens
Source: Harmonizome dataset HMDB Metabolites of Enzymes
Set type: metabolite
Association: protein-metabolite associations by manual literature curation
Measurement: association by literature curation

A fluorobiphenyl that has formula C15H13FO2. (Chemical Entities of Biological Interest Ontology, CHEBI_5130)

Genes (10):
ABCC4, CYP2C9, PTGS1, PTGS2, SLC22A6, UGT1A1, UGT1A3, UGT1A9, UGT2B4, UGT2B7

Link: http://www.hmdb.ca/metabolites/HMDB14850
